# negative regulation of acute inflammatory response (GO:0002674)

Organism: Mus musculus
Source: miEAA, GO Annotations indirect mature

microRNAs (15):
- mmu-miR-27a-3p
- mmu-miR-466f-3p
- mmu-miR-204-5p
- mmu-miR-7a-5p
- mmu-miR-146a-5p
- mmu-miR-324-3p
- mmu-miR-15a-5p
- mmu-miR-27b-3p
- mmu-miR-211-5p
- mmu-miR-692
- mmu-miR-425-5p
- mmu-miR-669m-3p
- mmu-miR-96-3p
- mmu-miR-96-5p
- mmu-miR-7b-5p
